# MP_INCREASED_LARGE_UNSTAINED_CELL_NUMBER

Organism: Mus musculus
Source: MSigDB 2026.2.Mm, Mammalian Phenotype Ontology

increased number of larger than normal cells which are unstained using routine blood count methodologies; large unstained cells (LUC) are larger than normal lymphocytes, and may be atypical lymphocytes, myeloperoxidase deficient cells or peroxidase negative blasts

Members (37):
- Etv6 (ets variant 6)
- Morc3 (microrchidia 3)
- Abce1 (ATP-binding cassette, sub-family E member 1)
- Lcmt1 (leucine carboxyl methyltransferase 1)
- Mmrn1 (multimerin 1)
- Il2ra (interleukin 2 receptor, alpha chain)
- Bcl2l11 (BCL2 like 11)
- Pdzd8 (PDZ domain containing 8)
- Sun2 (Sad1 and UNC84 domain containing 2)
- Ldb3 (LIM domain binding 3)
- Ppp4c (protein phosphatase 4, catalytic subunit)
- Daam2 (dishevelled associated activator of morphogenesis 2)
- Mapkapk2 (MAP kinase-activated protein kinase 2)
- Rnd3 (Rho family GTPase 3)
- Eif1ad (eukaryotic translation initiation factor 1A domain containing)
- Col1a2 (collagen, type I, alpha 2)
- Eps8l2 (EPS8-like 2)
- Klhl29 (kelch-like 29)
- Trf (transferrin)
- Slc28a3 (solute carrier family 28 (sodium-coupled nucleoside transporter), member 3)
- Ahnak (AHNAK nucleoprotein)
- Txlna (taxilin alpha)
- Lyn (Lyn proto-oncogene, Src family tyrosine kinase)
- Tnfrsf1a (tumor necrosis factor receptor superfamily, member 1a)
- Smoc1 (SPARC related modular calcium binding 1)
- Fdx2 (ferredoxin 2)
- Phb1 (prohibitin 1)
- Rnf10 (ring finger protein 10)
- Col4a3 (collagen, type IV, alpha 3)
- Itch (itchy, E3 ubiquitin protein ligase)
- Epg5 (ectopic P-granules 5 autophagy tethering factor)
- Ikzf5 (IKAROS family zinc finger 5)
- Col4a5 (collagen, type IV, alpha 5)
- Pts (6-pyruvoyl-tetrahydropterin synthase)
- Tnip1 (TNFAIP3 interacting protein 1)
- Bscl2 (BSCL2 lipid droplet biogenesis associated, seipin)
- Stat1 (signal transducer and activator of transcription 1)

Exact source: MP:0012362
